# outer dense fiber

Organism: Sus scrofa
Source: Gene Ontology annotations
Aspect: cellular component
Evidence codes: IBA biological aspect of ancestor; IEA electronic annotation

A supramolecular fiber found in the flagella of mammalian sperm that surrounds the nine microtubule doublets. These dense fibers are stiff and noncontractile. In human, they consist of about 10 major and at least 15 minor proteins, where all major proteins are ODF1, ODF2 or ODF2-related proteins.

Genes annotated directly (2):
- CIMAP1A (ciliary microtubule associated protein 1A): is active in, IBA | located in, IEA
- TMEM232 (transmembrane protein 232): is active in, IBA

Identifier: GO:0001520
Synonyms: outer dense fibre
Parent terms: is a polymeric cytoskeletal fiber; part of sperm flagellum
